Organism: Mus musculus
Source: miEAA, miRWalk GO mature

microRNAs (2):
mmu-miR-223-3p, mmu-miR-362-5p

microRNA set: GO2000484 positive regulation of interleukin 8 secretion
